peptide chain release factor N(5)-glutamine methyltransferase activity
Escherichia coli K-12, Gene Ontology annotations

Catalysis of the reaction: L-glutaminyl-[peptide chain release factor] + S-adenosyl-L-methionine = N(5)-methyl-L-glutaminyl-[peptide chain release factor] + S-adenosyl-L-homocysteine + H+.

Identifier: GO:0102559
Parent terms: is a protein-glutamine N-methyltransferase activity
Aspect: molecular function
Evidence codes: EXP inferred from experiment; IEA electronic annotation

Genes annotated directly (1):
- prmC (protein-(glutamine-N(5)) methyltransferase): enables, EXP PMID:11805295; EXP PMID:11847124; IEA
